Organism: Rattus norvegicus
Source: Gene Ontology annotations
Aspect: biological process
Further genes annotated only to more specific terms: 1513
Evidence codes: IBA biological aspect of ancestor; IEA electronic annotation; ISO sequence orthology; ISS sequence or structural similarity; TAS traceable author statement

Genes annotated directly (11):
- Fastkd2 (FAST kinase domains 2): involved in, ISS; ISO
- Zfp830 (zinc finger protein 830): involved in, ISS; IEA; ISO
- Hnrnph1 (heterogeneous nuclear ribonucleoprotein H1): involved in, TAS PMID:7512260
- Wdhd1 (WD repeat and HMG-box DNA binding protein 1): acts upstream of or within, ISO
- Dicer1 (dicer 1 ribonuclease III): acts upstream of or within, ISO | involved in, IEA
- Rmp24 (ribonuclease MRP subunit p24): involved in, ISS; ISO
- Exosc5 (exosome component 5): involved in, ISO
- Adarb1 (adenosine deaminase, RNA-specific, B1): involved in, IEA; IBA; ISO; ISS PMID:14759252
- Rmp64 (ribonuclease MRP subunit p64): involved in, ISO
- Elavl4 (ELAV like RNA binding protein 4): involved in, ISS; ISO
- Exosc7 (exosome component 7): involved in, ISO

Genes annotated directly: involved in, IEA (1354):
AABR07048648.1, AC111292.6, AC112801.2, AC136161.1, Adat1, Cherp, Clp1, Crnkl1, Cstf3, Dkc1, Drosha, ENSRNOG00000067254, ENSRNOG00000067857, ENSRNOG00000069519, ENSRNOG00000070519, ENSRNOG00000070910, ENSRNOG00000070938, Gm22598, Larp6, Larp7, Linc00176, LOC100911093, LOC102547700, LOC102547864, LOC108352066,
LOC120093043, LOC120093044, LOC120093051, LOC120093054, LOC120093055, LOC120093316, LOC120093317, LOC120093321, LOC120093322, LOC120093323, LOC120093325, LOC120093326, LOC120093327, LOC120093328, LOC120093329, LOC120093330, LOC120093331, LOC120093332, LOC120093333, LOC120093334, LOC120093343, LOC120093351, LOC120093352, LOC120093354, LOC120093356,
LOC120093358, LOC120093359, LOC120093360, LOC120093361, LOC120093362, LOC120093363, LOC120093364, LOC120093365, LOC120093366, LOC120093367, LOC120093369, LOC120093370, LOC120093373, LOC120093374, LOC120093376, LOC120093380, LOC120093382, LOC120093388, LOC120093389, LOC120093392, LOC120093406, LOC120093410, LOC120093419, LOC120093422, LOC120093424,
LOC120093425, LOC120093428, LOC120093429, LOC120093431, LOC120093433, LOC120093434, LOC120093435, LOC120093436, LOC120093437, LOC120093438, LOC120093439, LOC120093440, LOC120093442, LOC120093444, LOC120093446, LOC120093447, LOC120093448, LOC120093449, LOC120093450, LOC120093452, LOC120093453, LOC120093455, LOC120093456, LOC120093457, LOC120093458,
LOC120093459, LOC120093461, LOC120093462, LOC120093466, LOC120093468, LOC120093469, LOC120093474, LOC120093476, LOC120093479, LOC120093484, LOC120093944, LOC120093946, LOC120093948, LOC120093952, LOC120093957, LOC120093958, LOC120093959, LOC120093962, LOC120093965, LOC120093966, LOC120093967, LOC120093968, LOC120093969, LOC120093970, LOC120093971,
LOC120093972, LOC120093975, LOC120093976, LOC120093977, LOC120093978, LOC120093979, LOC120093980, LOC120093981, LOC120093982, LOC120093987, LOC120093988, LOC120093992, LOC120093995, LOC120094000, LOC120094001, LOC120094006, LOC120094008, LOC120094009, LOC120094012, LOC120094013, LOC120094015, LOC120094016, LOC120094021, LOC120094022, LOC120094023,
LOC120094442, LOC120094444, LOC120094446, LOC120094450, LOC120094451, LOC120094454, LOC120094455, LOC120094456, LOC120094465, LOC120094466, LOC120094468, LOC120094469, LOC120094470, LOC120094473, LOC120094475, LOC120094476, LOC120094477, LOC120094478, LOC120094479, LOC120094480, LOC120094484, LOC120094485, LOC120094486, LOC120094487, LOC120094488,
LOC120094489, LOC120094490, LOC120094491, LOC120094492, LOC120094494, LOC120094495, LOC120094496, LOC120094497, LOC120094498, LOC120094500, LOC120094501, LOC120094502, LOC120094503, LOC120094505, LOC120094506, LOC120094509, LOC120094514, LOC120094517, LOC120094521, LOC120094522, LOC120094882, LOC120094887, LOC120094889, LOC120094891, LOC120094899,
LOC120094900, LOC120094901, LOC120094902, LOC120094904, LOC120094906, LOC120094908, LOC120094909, LOC120094910, LOC120094911, LOC120094912, LOC120094914, LOC120094915, LOC120094917, LOC120094918, LOC120094919, LOC120094920, LOC120094921, LOC120094923, LOC120094924, LOC120094925, LOC120094940, LOC120094949, LOC120095384, LOC120095389, LOC120095390,
LOC120095394, LOC120095397, LOC120095402, LOC120095403, LOC120095409, LOC120095410, LOC120095411, LOC120095412, LOC120095413, LOC120095414, LOC120095419, LOC120095420, LOC120095421, LOC120095423, LOC120095424, LOC120095429, LOC120095433, LOC120095434, LOC120095435, LOC120095436, LOC120095437, LOC120095439, LOC120095440, LOC120095441, LOC120095442,
LOC120095443, LOC120095444, LOC120095445, LOC120095446, LOC120095447, LOC120095448, LOC120095450, LOC120095451, LOC120095457, LOC120095461, LOC120095462, LOC120095468, LOC120095469, LOC120095729, LOC120095731, LOC120095732, LOC120095734, LOC120095736, LOC120095737, LOC120095738, LOC120095739, LOC120095740, LOC120095741, LOC120095744, LOC120095745,
LOC120095746, LOC120095747, LOC120095748, LOC120095749, LOC120095750, LOC120095752, LOC120095754, LOC120095755, LOC120095756, LOC120095759, LOC120095760, LOC120095763, LOC120095764, LOC120095765, LOC120095767, LOC120095771, LOC120095778, LOC120095779, LOC120096106, LOC120096107, LOC120096111, LOC120096113, LOC120096114, LOC120096116, LOC120096117,
LOC120096122, LOC120096123, LOC120096124, LOC120096125, LOC120096127, LOC120096374, LOC120096376, LOC120096377, LOC120096378, LOC120096380, LOC120096381, LOC120096383, LOC120096385, LOC120096386, LOC120096387, LOC120096388, LOC120096389, LOC120096390, LOC120096393, LOC120096394, LOC120096395, LOC120096396, LOC120096397, LOC120096398, LOC120096399,
LOC120096400, LOC120096404, LOC120096405, LOC120096407, LOC120096408, LOC120096409, LOC120096410, LOC120096411, LOC120096412, LOC120096417, LOC120096422, LOC120096425, LOC120096426, LOC120096779, LOC120096783, LOC120096787, LOC120096788, LOC120096791, LOC120096792, LOC120096793, LOC120096796, LOC120096797, LOC120096798, LOC120096800, LOC120096801,
LOC120096802, LOC120096803, LOC120096804, LOC120096805, LOC120096807, LOC120096808, LOC120096809, LOC120096810, LOC120096811, LOC120096812, LOC120096813, LOC120096815, LOC120096816, LOC120096818, LOC120096819, LOC120096820, LOC120096821, LOC120096822, LOC120096823, LOC120096829, LOC120096832, LOC120096833, LOC120096840, LOC120097209, LOC120097213,
LOC120097214, LOC120097215, LOC120097218, LOC120097219, LOC120097224, LOC120097227, LOC120097228, LOC120097229, LOC120097230, LOC120097231, LOC120097232, LOC120097233, LOC120097235, LOC120097236, LOC120097237, LOC120097238, LOC120097239, LOC120097240, LOC120097241, LOC120097242, LOC120097243, LOC120097244, LOC120097247, LOC120097248, LOC120097249,
LOC120097250, LOC120097251, LOC120097252, LOC120097253, LOC120097254, LOC120097255, LOC120097257, LOC120097258, LOC120097259, LOC120097273, LOC120097276, LOC120097580, LOC120097581, LOC120097582, LOC120097583, LOC120097585, LOC120097586, LOC120097587, LOC120097589, LOC120097591, LOC120097592, LOC120097593, LOC120097594, LOC120097595, LOC120097598,
LOC120097599, LOC120097600, LOC120097601, LOC120097602, LOC120097604, LOC120097605, LOC120097606, LOC120097609, LOC120097611, LOC120097616, LOC120097617, LOC120097624, LOC120097665, LOC120097670, LOC120097671, LOC120097672, LOC120097674, LOC120097972, LOC120097973, LOC120097974, LOC120097975, LOC120097977, LOC120097978, LOC120097979, LOC120097981,
LOC120097982, LOC120097983, LOC120097984, LOC120097985, LOC120097986, LOC120097987, LOC120097988, LOC120097989, LOC120097990, LOC120097993, LOC120097994, LOC120097995, LOC120097996, LOC120097999, LOC120098000, LOC120098006, LOC120098008, LOC120098009, LOC120098010, LOC120098012, LOC120098349, LOC120098350, LOC120098351, LOC120098359, LOC120098360,
LOC120098361, LOC120098362, LOC120098364, LOC120098365, LOC120098367, LOC120098369, LOC120098370, LOC120098371, LOC120098372, LOC120098376, LOC120098378, LOC120098379, LOC120098380, LOC120098381, LOC120098382, LOC120098383, LOC120098384, LOC120098385, LOC120098386, LOC120098387, LOC120098389, LOC120098391, LOC120098395, LOC120098396, LOC120098397,
LOC120098401, LOC120098404, LOC120098405, LOC120098674, LOC120098675, LOC120098676, LOC120098678, LOC120098681, LOC120098684, LOC120098686, LOC120098687, LOC120098689, LOC120098690, LOC120098691, LOC120098692, LOC120098694, LOC120098695, LOC120098696, LOC120098697, LOC120098699, LOC120098700, LOC120098701, LOC120098710, LOC120098732, LOC120098737,
LOC120099016, LOC120099017, LOC120099018, LOC120099019, LOC120099020, LOC120099022, LOC120099023, LOC120099028, LOC120099029, LOC120099063, LOC120099065, LOC120099066, LOC120099067, LOC120099073, LOC120099074, LOC120099076, LOC120099077, LOC120099078, LOC120099079, LOC120099080, LOC120099439, LOC120099441, LOC120099442, LOC120099445, LOC120099448,
LOC120099449, LOC120099451, LOC120099452, LOC120099453, LOC120099459, LOC120099460, LOC120099461, LOC120099462, LOC120099463, LOC120099464, LOC120099465, LOC120099467, LOC120099468, LOC120099470, LOC120099471, LOC120099472, LOC120099473, LOC120099474, LOC120099475, LOC120099476, LOC120099477, LOC120099479, LOC120099481, LOC120099482, LOC120099483,
LOC120099484, LOC120099485, LOC120099486, LOC120099487, LOC120099488, LOC120099489, LOC120099490, LOC120099492, LOC120099493, LOC120099495, LOC120099496, LOC120099497, LOC120099498, LOC120099499, LOC120099500, LOC120099501, LOC120099506, LOC120099507, LOC120099510, LOC120099514, LOC120099518, LOC120099519, LOC120099520, LOC120099521, LOC120099545,
LOC120100227, LOC120100233, LOC120100235, LOC120100236, LOC120100237, LOC120100238, LOC120100239, LOC120100240, LOC120100241, LOC120100242, LOC120100243, LOC120100244, LOC120100246, LOC120100247, LOC120100248, LOC120100249, LOC120100250, LOC120100251, LOC120100252, LOC120100253, LOC120100254, LOC120100255, LOC120100257, LOC120100258, LOC120100259,
LOC120100260, LOC120100261, LOC120100262, LOC120100263, LOC120100264, LOC120100265, LOC120100266, LOC120100268, LOC120100269, LOC120100270, LOC120100271, LOC120100272, LOC120100274, LOC120100275, LOC120100276, LOC120100277, LOC120100279, LOC120100280, LOC120100281, LOC120100282, LOC120100283, LOC120100284, LOC120100285, LOC120100286, LOC120100288,
LOC120100290, LOC120100291, LOC120100292, LOC120100305, LOC120100306, LOC120100307, LOC120100308, LOC120100310, LOC120100312, LOC120100313, LOC120100314, LOC120100315, LOC120100316, LOC120100317, LOC120100318, LOC120100319, LOC120100320, LOC120100321, LOC120100323, LOC120100324, LOC120100325, LOC120100326, LOC120100327, LOC120100329, LOC120100330,
LOC120100331, LOC120100332, LOC120100333, LOC120100335, LOC120100336, LOC120100337, LOC120100340, LOC120100341, LOC120100346, LOC120100349, LOC120100351, LOC120100354, LOC120100355, LOC120100357, LOC120100358, LOC120100359, LOC120100360, LOC120100362, LOC120100363, LOC120100366, LOC120100368, LOC120100369, LOC120100370, LOC120100371, LOC120100372,
LOC120100374, LOC120100375, LOC120100376, LOC120100377, LOC120100379, LOC120100382, LOC120100383, LOC120100384, LOC120100385, LOC120100391, LOC120100392, LOC120100394, LOC120100395, LOC120100397, LOC120100399, LOC120100400, LOC120100401, LOC120100402, LOC120100403, LOC120100404, LOC120100405, LOC120100406, LOC120100407, LOC120100408, LOC120100410,
LOC120100411, LOC120100412, LOC120100413, LOC120100414, LOC120100415, LOC120100416, LOC120100417, LOC120100418, LOC120100419, LOC120100421, LOC120100422, LOC120100423, LOC120100424, LOC120100425, LOC120100426, LOC120100427, LOC120100428, LOC120100430, LOC120100432, LOC120100433, LOC120100435, LOC120100436, LOC120100439, LOC120100440, LOC120100441,
LOC120100442, LOC120100444, LOC120100445, LOC120100447, LOC120100448, LOC120100461, LOC120100462, LOC120100463, LOC120100464, LOC120100468, LOC120100471, LOC120100474, LOC120100477, LOC120100481, LOC120100482, LOC120100484, LOC120100487, LOC120101212, LOC120101226, LOC120101227, LOC120101228, LOC120101232, LOC120101236, LOC120101237, LOC120101238,
LOC120101239, LOC120101240, LOC120101241, LOC120101244, LOC120101245, LOC120101246, LOC120101247, LOC120101250, LOC120101251, LOC120101253, LOC120101255, LOC120101256, LOC120101257, LOC120101258, LOC120101259, LOC120101261, LOC120101262, LOC120101263, LOC120101264, LOC120101265, LOC120101266, LOC120101267, LOC120101268, LOC120101269, LOC120101270,
LOC120101271, LOC120101272, LOC120101274, LOC120101275, LOC120101276, LOC120101278, LOC120101279, LOC120101280, LOC120101281, LOC120101282, LOC120101283, LOC120101284, LOC120101285, LOC120101286, LOC120101287, LOC120101289, LOC120101290, LOC120101291, LOC120101292, LOC120101293, LOC120101294, LOC120101295, LOC120101296, LOC120101297, LOC120101298,
LOC120101300, LOC120101301, LOC120101302, LOC120101303, LOC120101304, LOC120101305, LOC120101307, LOC120101309, LOC120101311, LOC120101313, LOC120101314, LOC120101315, LOC120101317, LOC120101318, LOC120101319, LOC120101320, LOC120101321, LOC120101323, LOC120101325, LOC120101326, LOC120101327, LOC120101330, LOC120101332, LOC120101334, LOC120101335,
LOC120101337, LOC120101338, LOC120101339, LOC120101340, LOC120101341, LOC120101361, LOC120101362, LOC120101365, LOC120101375, LOC120101983, LOC120101987, LOC120101999, LOC120102003, LOC120102004, LOC120102008, LOC120102009, LOC120102014, LOC120102015, LOC120102016, LOC120102017, LOC120102019, LOC120102020, LOC120102022, LOC120102024, LOC120102025,
LOC120102026, LOC120102027, LOC120102028, LOC120102029, LOC120102030, LOC120102031, LOC120102032, LOC120102036, LOC120102038, LOC120102042, LOC120102043, LOC120102044, LOC120102045, LOC120102047, LOC120102048, LOC120102049, LOC120102051, LOC120102052, LOC120102054, LOC120102055, LOC120102056, LOC120102058, LOC120102059, LOC120102060, LOC120102061,
LOC120102063, LOC120102064, LOC120102065, LOC120102067, LOC120102069, LOC120102075, LOC120102080, LOC120102081, LOC120102083, LOC120102084, LOC120102092, LOC120102093, LOC120102098, LOC120102099, LOC120102102, LOC120102104, LOC120102608, LOC120102609, LOC120102622, LOC120102623, LOC120102625, LOC120102628, LOC120102629, LOC120102630, LOC120102631,
LOC120102633, LOC120102634, LOC120102638, LOC120102639, LOC120102641, LOC120102642, LOC120102643, LOC120102645, LOC120102647, LOC120102648, LOC120102649, LOC120102650, LOC120102651, LOC120102652, LOC120102653, LOC120102654, LOC120102656, LOC120102659, LOC120102660, LOC120102661, LOC120102662, LOC120102663, LOC120102664, LOC120102665, LOC120102666,
LOC120102667, LOC120102669, LOC120102670, LOC120102671, LOC120102672, LOC120102673, LOC120102675, LOC120102676, LOC120102677, LOC120102678, LOC120102680, LOC120102681, LOC120102682, LOC120102683, LOC120102684, LOC120102686, LOC120102688, LOC120102691, LOC120102693, LOC120102696, LOC120102697, LOC120102700, LOC120102702, LOC120102704, LOC120102705,
LOC120102706, LOC120102711, LOC120102713, LOC120102715, LOC120102716, LOC120102717, LOC120102721, LOC120102722, LOC120102724, LOC120102725, LOC120102729, LOC120102737, LOC120102739, LOC120102740, LOC120102741, LOC120102743, LOC120102746, LOC120102769, LOC120102992, LOC120103239, LOC120103251, LOC120103252, LOC120103258, LOC120103259, LOC120103260,
LOC120103261, LOC120103267, LOC120103272, LOC120103274, LOC120103276, LOC120103277, LOC120103283, LOC120103288, LOC120103290, LOC120103291, LOC120103295, LOC120103296, LOC120103297, LOC120103298, LOC120103299, LOC120103301, LOC120103302, LOC120103303, LOC120103304, LOC120103305, LOC120103306, LOC120103307, LOC120103308, LOC120103309, LOC120103314,
LOC120103315, LOC120103316, LOC120103318, LOC120103319, LOC120103321, LOC120103323, LOC120103324, LOC120103326, LOC120103328, LOC120103329, LOC120103330, LOC120103331, LOC120103332, LOC120103335, LOC120103336, LOC120103337, LOC120103342, LOC120103343, LOC120103349, LOC120103350, LOC120103353, LOC120103358, LOC120103584, LOC120103588, LOC252890,
Lsm4, Mir1843b, Mir664-2, Mrm1, Mrm3, Mrpl44, Nol9, Nop2, Nrde2, Nsun3, Nsun4, Pdcd11, Pnpt1, Pop4, Pop7, Prpf39, Prpf6, Rbm8a, Rcl1, Rnu105c, Rpl30, Rpp21, Rpusd2, Rtca, Rtcb,
Sart3, Scarna1, Scarna10, Scarna11, Scarna12, Scarna13, Scarna14, Scarna14l1, Scarna14l2, Scarna14l3, Scarna15, Scarna16, Scarna17, Scarna18b, Scarna2, Scarna21, Scarna23l1, Scarna23l2, Scarna3, Scarna4, Scarna4l2, Scarna6, Scarna6l, Scarna7, Scarna8,
Sf3a1, Sfswap, Snora11, Snora11d, Snora11e, Snora11f, Snora11g, Snora12, Snora14b, Snora15b-2, Snora16b, SNORA17, Snora17b, Snora18, Snora19, Snora1b, Snora20, Snora21, Snora22c, Snora23, Snora24, Snora24b, Snora25b, Snora26, Snora26l1,
Snora27, Snora28, Snora29, Snora2b, Snora30, Snora31, Snora31b, Snora32, Snora33, Snora34, Snora35, Snora35b, Snora36b, Snora36c, Snora38, Snora3a, Snora3b, Snora3c, Snora4, Snora40c, Snora41, Snora41b, Snora46, Snora47, Snora49,
Snora50a, Snora50c, Snora50d, Snora52, Snora53, Snora54, Snora55, Snora57, Snora5a, Snora5c, Snora6, Snora60, Snora61, Snora62, Snora63b, Snora63e, Snora64, Snora65, Snora66, Snora67, Snora69, Snora70, Snora70j, Snora70l1, Snora71a,
Snora71c, Snora71d, Snora71e, Snora71f, Snora72, Snora72l1, SNORA73, Snora73b, Snora73bl1, Snora74a, Snora75, Snora77b, Snora78, Snora79, Snora7b, Snora8, Snora80al1, Snora80b, Snora80d, Snora81, Snora84, Snora9, Snora9b, Snord10, Snord100,
Snord101, Snord102, Snord104, Snord105, Snord105b, Snord107, Snord11, Snord110, Snord111, Snord111b, Snord115-48l1, Snord116l1, Snord118, Snord11b, Snord12, Snord121a, Snord121b, Snord123, Snord124, Snord125, Snord127, Snord12c, Snord13, Snord13l1, Snord14a,
Snord14d, Snord15a, Snord15b, Snord16, Snord17, Snord18a, Snord18b, Snord18c, SNORD19, Snord19, Snord19b, Snord1c, Snord2, Snord20, Snord21, Snord22, Snord23, Snord24, Snord26, Snord27, Snord28b, Snord30, Snord31bl1, Snord32b, Snord33,
Snord34, Snord35a, Snord35b, Snord36al1, Snord36bl1, Snord36c, Snord37, Snord38a, Snord38b, Snord41, Snord42a, Snord42b, Snord43, Snord45a, Snord45b, Snord45c, Snord45l1, Snord46, Snord48, Snord49a, Snord49b, Snord4a, Snord5, Snord51, Snord52,
Snord53, Snord53b, Snord54, Snord55, Snord56, Snord57, Snord58a, Snord58b, Snord59a, Snord6, Snord60, Snord61, Snord62a, Snord62b, Snord63bl1, Snord63l1, Snord64, Snord65, Snord65c, Snord66, Snord67, Snord68, Snord69, Snord7, Snord70,
Snord70b, Snord71, Snord72, Snord73a, Snord73b, Snord74b, Snord78, Snord8, Snord81, Snord82, Snord83, Snord83b, Snord84, Snord86, Snord87, Snord88a, Snord88b, Snord88c, Snord89, Snord90, Snord92, Snord93, Snord94, Snord95, Snord96a,
Snord97, Snord98, Snord99, Snrpd1, Snrpd3, Snrpd3l1, Srsf3, Ssb, Ssbl1, Sugp1, Sugp2, Tarbp1, Trmt2a, Trmt61a, Trnt1, Trub1, Trub2, U2surp, U3, U3l11, U3l14, U3l3, U3l4, U3l5, Utp6,
Wbp11, Xab2, Zfc3h1, Zranb2

Genes annotated directly: involved in, IEA; ISO (12):
Ddx54, Dis3, Dis3l, Exosc1, Exosc10, Exosc2, Exosc3, Exosc4, Exosc6, Exosc8, Exosc9, Rngtt

Genes annotated directly: involved in, IBA (9):
Aen, Dnttip2, Exd2, Isg20l1, Isg20l2, Isg20l3, Rexo4, Rnasel, Zcchc8

Genes annotated directly: involved in, IEA; IBA (4):
Adad1, Adad2, Adar, Adarb2

GO term: RNA processing
Any process involved in the conversion of one or more primary RNA transcripts into one or more mature RNA molecules.
Identifier: GO:0006396
Parent terms: is a primary metabolic process; part of gene expression; part of RNA biosynthetic process
Child terms with annotated genes: tRNA-type intron splice site recognition and cleavage (5); mitochondrial RNA processing (27); RNA 5'-end processing (29); rRNA processing (215); mRNA processing (1165); tRNA processing (125); RNA splicing (1108); snRNA processing (31); RNA 3'-end processing (92); sno(s)RNA processing (11); regulatory ncRNA processing (55); RNA polyadenylation at postsynapse (1); glycoRNA biosynthetic process (1); lncRNA processing (3)
